# negative regulation of translational frameshifting

Organism: Escherichia coli K-12
Source: Gene Ontology annotations
Aspect: biological process
Evidence codes: IMP mutant phenotype

Any process that stops, prevents or reduces the frequency, rate or extent of translational frameshifting.

Genes annotated directly (1):
- EF-P: acts upstream of or within, IMP PMID:26009254

Identifier: GO:2001125
Parent terms: is a negative regulation of translational elongation; is a regulation of translational frameshifting
Regulates: negatively regulates translational frameshifting
